Gene list: Hepatomegaly
Species: Homo sapiens
Database: Enrichr library DisGeNET
Set type: genes associated with a disease
Resource: https://www.disgenet.org

Genes (372):
A1BG, A2ML1, ABCA1, ABCB11, ABCB4, ABCC3, ABCC8, ABCD3, ABHD5, ACADL, ACADM, ACADVL, ACOT1, ACOX1, ADA, ADA2, ADAM3A, ADAMTS5, ADAMTSL2, AGA, AGL, AGPAT2, AHR, AKR1D1, AKR7A3,
AKT2, ALDH1B1, ALDOB, ALG1, ALG13, ALG2, ALMS1, AMACR, AP3B1, AP3D1, APOA1, APOC2, APOE, ARSB, ASAH1, ASL, ASS1, ATG5, ATP6AP1, ATP7B, ATP8B1, ATPAF2, B2M, BOLA3, BRAF,
BSCL2, BTD, CA2, CABCOCO1, CAMK2A, CARD11, CASP10, CASR, CAV1, CAVIN1, CC2D2A, CD19, CD27, CD28, CD40LG, CD96, CDIN1, CDKN1C, CHD7, CIDEC, CLCN7, CLDN1, COA5, COA7, COA8,
COPS3, COX10, COX14, COX20, COX4I2, COX6B1, CPOX, CPT1A, CPT2, CR2, CRYGD, CTLA4, CTNNB1, CTNS, CYBA, CYBB, CYP1A1, CYP1A2, CYP1B1, CYP7B1, DAPK2, DCDC2, DCLRE1C, DDRGK1, DGUOK,
DHFR, DIS3L2, DLD, DOLK, DPM1, DSCAM, DYNC2LI1, EHHADH, EIF2AK3, ERCC6, ERCC8, ETFA, ETFB, ETFDH, EWSR1, F5, FAH, FAM111B, FAS, FASLG, FASTKD2, FBN1, FBP1, FERMT3, FGA,
FGF12, FOS, FUCA1, G6PC1, G6PC3, GAA, GALE, GALNS, GALNT13, GALT, GATA2, GBA1, GCDH, GFM1, GLB1, GLIS3, GLRX5, GNE, GNMT, GNPTAB, GNS, GPC3, GPC4, GPD1, GPIHBP1,
GPR155, GPR35, GUCY2D, GUSB, H19, H19-ICR, HADHA, HAMP, HBA1, HBA2, HBB, HBG1, HBG2, HDC, HFE, HGSNAT, HMGCL, HMGCS2, HMOX1, HNF1A, HNF4A, HSD17B4, HSD3B7, HYMAI, ICOS,
IDS, IDUA, IFT122, IFT140, IFT172, IGF2, IGKC, IL1RN, IL2RA, IL2RG, IL7R, INPP5E, ITCH, ITK, JAK2, JAM3, KAT6B, KCNH1, KCNJ11, KCNN4, KCNQ1, KCNQ1OT1, KLF1, KLF11, KRAS,
KRT6C, LARS1, LBR, LEPR, LIG4, LIPA, LIPE, LMNA, LPIN2, LRP5, LTBR, LYST, LYZ, LZTR1, MAN2B1, MARS1, MBOAT2, MCM4, MEFV, MET, MFN2, MIR192, MLC1, MMAA, MMAB,
MMUT, MOGS, MPC1, MPI, MPL, MPV17, MRPL3, MST1, MT-TN, MT-TS1, MT-TW, MVK, MYO1B, NAGA, NAGLU, NCF1, NCF2, NCF4, NEU1, NLRC4, NLRP3, NPC1, NPC2, NPHP3, NR1H2,
NR1H4, NR1I2, NR1I3, NRAS, NSD1, OCLN, PC, PCCA, PCCB, PDGFB, PDGFRA, PDGFRB, PEPD, PET100, PEX1, PEX10, PEX11B, PEX12, PEX13, PEX14, PEX16, PEX19, PEX2, PEX26, PEX3,
PEX5, PEX6, PHKA2, PHKB, PHKG2, PIGM, PKHD1, PLAGL1, PMM2, PNPLA2, POLD1, POLG, PPARA, PPARG, PRF1, PRKCD, PRKCSH, PRSS35, PSAP, PSMB8, PTPN11, PTPRC, PTRH2, PYGL, RAB27A,
RAF1, RAG1, RAG2, RASA2, RFT1, RHAG, RHBDF2, RIT1, RMRP, RNASEH2A, RNU4ATAC, RPGRIP1L, RRAS, SAA1, SBDS, SBSPON, SC5D, SCARB2, SCO1, SCYL1, SEC63, SERPINA1, SESN2, SGSH, SH2D1A,
SKIC2, SKIC3, SLC17A5, SLC20A2, SLC22A5, SLC25A15, SLC25A19, SLC25A20, SLC29A3, SLC2A1, SLC30A10, SLC37A4, SLC39A4, SLC7A7, SMPD1, SNX10, SOS1, SOS2, STAC3, STEAP3, STOM, SUMF1, TACO1, TALDO1, TCF4,
TCIRG1, TET2, TMEM165, TMEM67, TMEM70, TNFRSF13B, TNFRSF13C, TNFRSF1B, TNFSF11, TRIM37, TRMU, TSFM, TUFM, UCP2, USP18, VMA22, VPS33A, VPS45, WT1, XIAP, XPR1, ZAP70
